Gene set: Motor Cortex-cluster-SST+ OR5AH1P+ Layer 3-5 GABAergic Neuron
Species: Homo sapiens
Database: Enrichr library Azimuth 2023
Set type: marker genes of a cell type
Resource: https://azimuth.hubmapconsortium.org/

Genes (9):
ADAMTS5, ADAMTS9-AS2, EDNRA, EPHA6, OR5AH1P, PAWR, PCDH9, PCSK5, SST
